# hyp7

Organism: Caenorhabditis elegans
Source: WormBase anatomy annotations

Postembryonic large hypodermal syncytium, hermaphrodite

Genes expressed here (24):
- alx-1 (Apoptosis-linked gene 2-interacting protein X 1): WBPaper00026869
- chw-1 (CHp/Wrch Rho-like protein homolog): WBPaper00047137
- cki-2 (Cyclin-dependent kinase inhibitor domain-containing protein): WBPaper00034720
- dab-1 (PID domain-containing protein): uncertain, WBPaper00006219
- daf-12 (Nuclear hormone receptor HR3;Nuclear hormone receptor family member daf-12): WBPaper00004181
- ddb-1 (DNA damage-binding protein 1): WBPaper00028868
- ect-2 (Protein ECT2): WBPaper00026774
- eff-1 (Protein kinase domain-containing protein): WBPaper00005611
- egl-18 (Putative transcription factor egl-18): WBPaper00005609; WBPaper00006429
- eor-1 (C2H2-type domain-containing protein;Zinc finger protein): WBPaper00005344
- eor-2 (EOR-2): WBPaper00005344
- eps-8 (SAM domain-containing protein;SH3 domain-containing protein): WBPaper00027626
- let-765 (Protein strawberry notch homolog): WBPaper00036029
- lin-12 (lin-12/Notch intracellular domain): WBPaper00003203; WBPaper00002277
- lin-36 (Protein lin-36): WBPaper00003632
- nlp-26 (Neuropeptide-Like Protein): WBPaper00059670
- plx-1 (Sema domain-containing protein): WBPaper00005257; WBPaper00025240
- pry-1 (Axin-like protein pry-1): uncertain, WBPaper00005278
- sel-2 (Putative neurobeachin homolog): WBPaper00028987 | uncertain, WBPaper00005281
- sel-8 (Protein lag-3): uncertain, WBPaper00004207
- smp-1 (Sema domain-containing protein;Semaphorin-1A): WBPaper00025240
- sur-2 (Mediator of RNA polymerase II transcription subunit 23): WBPaper00002286
- vang-1 (Vang-like protein): WBPaper00032129
- vav-1 (Protein vav;Protein vav-1): WBPaper00026909

Identifier: WBbt:0004155
Parent terms: is a hyp7 precursor cell
